Transcription factor: SP140 (SP140 nuclear body protein)
Species: Homo sapiens
Database: ChEA3 tissue library, brain
Content: genes co-expressed with the factor in samples of this tissue

Co-expressed genes (300):
RP11-528M18.3 AGRP FMO10P RP11-158I3.1 RP3-422G23.3 MAPKAPK5P1 DUXAP8 C3orf85 CD48 CTD-2547E10.6 RP11-506K19.1 RP11-588H23.5 RP11-496I2.5 FAM25A OR3A3 RP11-215A19.2 LA16C-60H5.7 RP11-403I13.4 UGT2A3 AF011889.5 LGALS9DP ZBTB45P1 NLRP3P1 RP11-351O2.2 OR5BK1P
ACSM4 RP11-20P5.2 RP11-192I24.1 OOSP1 RP11-403I13.9 UGT2B17 SCAMP1 IFITM4P RP11-382B18.5 RNASE2 IGHG4 C11orf97 RP5-944M2.4 AC027682.1 OR6E1P SAA2-SAA4 RPSAP35 KRTAP5-2 RP11-100G15.10 ZNF705A XXBAC-BPG181B23.6 RP1-73A14.1 ABCB1 AC007389.1 RP4-809F18.1
MMP12 AC055876.1 RP11-885B4.2 PIK3R6 TSSK1B TRPC5OS RTP3 RP11-788A1.1 IGHG2 OR5BT1P RP11-241M13.2 TP53TG3D MTND6P16 OR10K1 IGLC1 RP11-672F9.1 PTGES3P5 RP3-465N24.5 MBL3P ST3GAL1P1 SNAPC5P1 AC018755.18 SALL4P2 RP11-368M16.7 RP11-369J21.13
DEFB109B OR2C3 RP11-730A19.9 TATDN2P3 CTD-2285G11.1 SYT14P1 GJB4 RPL23P4 CEACAM20 RP11-392E22.5 AC213203.1 GPR79P CCDC179 ASCL5 AC093724.2 TP53TG3 MGAM KHDRBS2 RP11-69H7.2 RP11-249L12.1 SEC16B RP11-486O13.5 RNASE3 AC104389.31 ENPP7P3
GRIFIN FER1L6 NIP7P2 CLDN34 GLUD1P6 ALPI SNX18P26 CCND2P1 SPINK7 DMBT1 RP11-32B5.2 DEFB109A SYT16 AL008723.1 AC005041.11 BMS1P7 AL590763.16 AL589743.1 CD177P1 ENPP7P1 RP1-172N19.1 RP11-402P6.9 RP11-175I6.1 POU5F2 ANKRD62P1
PVALEF AC023908.1 CSPG4P11 CR848007.2 RFPL1 RP11-495P10.10 VENTXP7 ACSM5P1 IGKJ2 GS1-259H13.13 RP11-1223D19.2 OR5AH1P NBEAP3 VPS11 ZNF831 KRT4 GUCY2C GPR61 RPS21P4 DNAJB8 RP11-303G3.6 R3HDM2P1 APBB1IP KRT13 TMEM139
RP11-343C2.9 RP11-100G15.12 MAL2 KRT6C REG3A IL6 SASH3 AC114755.3 CRNN RP11-402G3.3 RPL23AP1 GXYLT1P4 FAM91A3P AC068279.3 GOLGA8M AC006355.3 RP11-402G3.5 RP11-131M6.1 RP11-266K4.1 RP11-106M3.2 AC138028.1 RP11-402P6.13 ACSM5 KCNK4 ANKRD18CP
LMO7 RP11-84A14.6 RP11-403F21.4 LILRA3 LYPD8 CH17-478G19.2 RP11-605P22.1 CDR1 CDX1 AC098826.5 RP11-206L10.8 FMO2 RAB27B RP11-508N22.9 PRSS2 ZP3RP HSFY2 SFTA2 GRM5 CSNK2A3 AC018712.2 RP11-301M17.1 UOX SLC25A24P1 CCPG1
RP11-403P17.5 DEFB109D NUTM2F PDZK1P1 CENPQ OGFRL1 ADAM6 YTHDF3 PRSS51 DPYS INHCAP TNF KIAA0040 BNIP3P24 CLSTN2 RP11-903H12.5 RP11-701H24.9 FCGR1A RP11-690I21.3 RP11-141C7.5 AC004381.8 ATP6V0CP3 ADAM20P1 GS1-600G8.4 BMS1P22
C4orf50 RP11-23J9.6 PCED1B SCN1A CLCA4 RPL6P9 SERGEF ZAN SLC6A21P AHCYP8 AC010642.2 AL365273.1 SCN8A FAM238A LY6D FAM91A1 PINK1 NEFL OR1D3P NEURL4 RP11-50E11.2 CDYL2 BDKRB2 ZNF727 PFN1P4
RP11-218C23.1 UHRF2P1 TAOK1 RNF186 RP11-759A9.2 PFN1P3 RP11-73B2.6 KCTD16 FERD3L SPMAP2L F11 ERICH3 AP005242.1 MAGEC1 RP11-123K3.4 IGHG3 ZFP92 IFNWP19 MARK2P4 CAPN3 OR8T1P LINC03040 CCDC180 DUXAP9 MRPL42P4
TRGV1 RP11-262H14.11 FRRS1L MGAM2 TRIM26BP BMS1P21 AC097374.2 CSAG1 RP11-513O17.1 RPL7L1P8 AC131097.4 CADM3 AC010547.9 CARD11 NR3C1 RP11-1217F2.22 CTC-518B2.8 FAM90A1 ITSN2 XXBAC-BPG32J3.20 KCNN2 TLR2 IRAG2 BMS1P3 RP11-15B24.3
